# Glomerular sclerosis

Organism: Homo sapiens
Source: Human Phenotype Ontology gene annotations

Accumulation of scar tissue within the glomerulus.

Genes with this phenotype in their diseases (36):
- APOA4 (apolipoprotein A4): autosomal dominant tubulointerstitial kidney disease 6 (OMIM:621106, 7/7)
- APTX (aprataxin): coenzyme Q10 deficiency, primary, 1 (OMIM:607426)
- CLCN5 (Cl-/H+ antiporter 5): X-linked nephrolithiasis type I (OMIM:310468)
- COQ2 (coenzyme Q2, polyprenyltransferase): coenzyme Q10 deficiency, primary, 1 (OMIM:607426)
- COQ8B (coenzyme Q8B): nephrotic syndrome, type 9 (OMIM:615573, 1/15)
- DLST (dihydrolipoamide S-succinyltransferase): Hereditary pheochromocytoma-paraganglioma (ORPHA:29072, frequent)
- DNMT3A (DNA methyltransferase 3 alpha): Sporadic pheochromocytoma/secreting paraganglioma (ORPHA:276621, frequent)
- ELP1 (elongator acetyltransferase complex subunit 1): Riley-Day syndrome (OMIM:223900)
- EPAS1 (endothelial PAS domain protein 1): Sporadic pheochromocytoma/secreting paraganglioma (ORPHA:276621, frequent)
- FAH (fumarylacetoacetate hydrolase): tyrosinemia type I (OMIM:276700)
- FH (fumarate hydratase): Hereditary pheochromocytoma-paraganglioma (ORPHA:29072, frequent)
- ITGB4 (integrin subunit beta 4): Epidermolysis bullosa simplex with pyloric atresia (ORPHA:158684, occasional)
- KIF1B (kinesin family member 1B): Hereditary pheochromocytoma-paraganglioma (ORPHA:29072, frequent)
- MAX (MYC associated transcriptional regulator X): Hereditary pheochromocytoma-paraganglioma (ORPHA:29072, frequent)
- MDH2 (malate dehydrogenase 2): Hereditary pheochromocytoma-paraganglioma (ORPHA:29072, frequent)
- MUC1 (mucin 1, cell surface associated): tubulointerstitial kidney disease, autosomal dominant, 2 (OMIM:174000)
- NF1 (neurofibromin 1): Hereditary pheochromocytoma-paraganglioma (ORPHA:29072, frequent)
- NOS1AP (nitric oxide synthase 1 adaptor protein): nephrotic syndrome, type 22 (OMIM:619155, 1/1)
- NPHS1 (NPHS1 adhesion molecule, nephrin): congenital nephrotic syndrome, Finnish type (OMIM:256300)
- OAS2 (2'-5'-oligoadenylate synthetase 2): autoimmune interstitial lung, joint, and kidney disease (OMIM:621409, 1/1)
- OSGEP (O-sialoglycoprotein endopeptidase): Galloway-Mowat syndrome 3 (OMIM:617729)
- PLEC (plectin): Epidermolysis bullosa simplex with pyloric atresia (ORPHA:158684, occasional)
- RET (ret proto-oncogene): Hereditary pheochromocytoma-paraganglioma (ORPHA:29072, frequent); Sporadic pheochromocytoma/secreting paraganglioma (ORPHA:276621, frequent)
- RNU7-1 (RNA, U7 small nuclear 1): Aicardi-Goutieres syndrome 9 (OMIM:619487, 1/16)
- SDHA (succinate dehydrogenase complex flavoprotein subunit A): Hereditary pheochromocytoma-paraganglioma (ORPHA:29072, frequent)
- SDHAF2 (succinate dehydrogenase complex assembly factor 2): Hereditary pheochromocytoma-paraganglioma (ORPHA:29072, frequent)
- SDHB (succinate dehydrogenase complex iron sulfur subunit B): Hereditary pheochromocytoma-paraganglioma (ORPHA:29072, frequent); Sporadic pheochromocytoma/secreting paraganglioma (ORPHA:276621, frequent)
- SDHC (succinate dehydrogenase complex subunit C): Hereditary pheochromocytoma-paraganglioma (ORPHA:29072, frequent)
- SDHD (succinate dehydrogenase complex subunit D): Hereditary pheochromocytoma-paraganglioma (ORPHA:29072, frequent); Sporadic pheochromocytoma/secreting paraganglioma (ORPHA:276621, frequent)
- SLC25A11 (solute carrier family 25 member 11): Hereditary pheochromocytoma-paraganglioma (ORPHA:29072, frequent)
- TMEM127 (transmembrane protein 127): Hereditary pheochromocytoma-paraganglioma (ORPHA:29072, frequent)
- TREX1 (three prime repair exonuclease 1): Retinal vasculopathy with cerebral leukoencephalopathy and systemic manifestations (ORPHA:247691, frequent)
- TRIM8 (tripartite motif containing 8): focal segmental glomerulosclerosis and neurodevelopmental syndrome (OMIM:619428, 1/5)
- UMOD (uromodulin): familial juvenile hyperuricemic nephropathy type 1 (OMIM:162000, 10/15)
- VHL (von Hippel-Lindau tumor suppressor): Hereditary pheochromocytoma-paraganglioma (ORPHA:29072, frequent); Sporadic pheochromocytoma/secreting paraganglioma (ORPHA:276621, frequent)
- WDR19 (WD repeat domain 19): nephronophthisis 13 (OMIM:614377, 2/4)

Further genes annotated to more specific terms (78):
- ACTN4 (actinin alpha 4)
- ANKFY1 (ankyrin repeat and FYVE domain containing 1)
- ANLN (anillin, actin binding protein)
- APOL1 (apolipoprotein L1)
- ARHGAP24 (Rho GTPase activating protein 24)
- ARHGDIA (Rho GDP dissociation inhibitor alpha)
- AVIL (advillin)
- BSND (barttin CLCNK type accessory subunit beta)
- CD2AP (CD2 associated protein)
- CLCNKB (chloride voltage-gated channel Kb)
- COL4A3 (collagen type IV alpha 3 chain)
- COL4A4 (collagen type IV alpha 4 chain)
- COQ6 (coenzyme Q6, monooxygenase)
- CRB2 (crumbs cell polarity complex component 2)
- DAAM2 (dishevelled associated activator of morphogenesis 2)
- DGKE (diacylglycerol kinase epsilon)
- DKC1 (dyskerin pseudouridine synthase 1)
- EMP2 (epithelial membrane protein 2)
- G6PC1 (glucose-6-phosphatase catalytic subunit 1)
- GAPVD1 (GTPase activating protein and VPS9 domains 1)
- GGCX (gamma-glutamyl carboxylase)
- INF2 (inverted formin 2)
- ITGA3 (integrin subunit alpha 3)
- JAG1 (jagged canonical Notch ligand 1)
- KANK2 (KN motif and ankyrin repeat domains 2)
- KIRREL1 (kirre like nephrin family adhesion molecule 1)
- LAGE3 (L antigen family member 3)
- LAMA5 (laminin subunit alpha 5)
- LAMB2 (laminin subunit beta 2)
- LMX1B (LIM homeobox transcription factor 1 beta)
- MAGI2 (membrane associated guanylate kinase, WW and PDZ domain containing 2)
- MT-CO1 (mitochondrially encoded cytochrome c oxidase I)
- MT-CO2 (mitochondrially encoded cytochrome c oxidase II)
- MT-CO3 (mitochondrially encoded cytochrome c oxidase III)
- MT-ND1 (mitochondrially encoded NADH dehydrogenase 1)
- MT-ND4 (mitochondrially encoded NADH dehydrogenase 4)
- MT-ND5 (mitochondrially encoded NADH dehydrogenase 5)
- MT-ND6 (mitochondrially encoded NADH dehydrogenase 6)
- MT-TF (mitochondrially encoded tRNA phenylalanine)
- MT-TH (mitochondrially encoded tRNA histidine)
- MT-TL1 (mitochondrially encoded tRNA leucine 1 (UUA/G))
- MT-TQ (mitochondrially encoded tRNA glutamine)
- MT-TS1 (mitochondrially encoded tRNA serine 1 (UCN))
- MT-TS2 (mitochondrially encoded tRNA serine 2 (AGU/C))
- MT-TW (mitochondrially encoded tRNA tryptophan)
- MTX2 (metaxin 2)
- MYO1E (myosin IE)
- NAA10 (N-alpha-acetyltransferase 10, NatA catalytic subunit)
- NARS2 (asparaginyl-tRNA synthetase 2, mitochondrial)
- NEK8 (NIMA related kinase 8)
- NOP10 (NOP10 ribonucleoprotein)
- NPHS2 (NPHS2 stomatin family member, podocin)
- NUP107 (nucleoporin 107)
- NUP133 (nucleoporin 133)
- NUP160 (nucleoporin 160)
- NUP205 (nucleoporin 205)
- NUP37 (nucleoporin 37)
- NUP85 (nucleoporin 85)
- NUP93 (nucleoporin 93)
- PAX2 (paired box 2)
- PLCE1 (phospholipase C epsilon 1)
- PSKH1 (protein serine kinase H1)
- PTPRO (protein tyrosine phosphatase receptor type O)
- REN (renin)
- SCARB2 (scavenger receptor class B member 2)
- SEC61A1 (SEC61 translocon subunit alpha 1)
- SGPL1 (sphingosine-1-phosphate lyase 1)
- SLC12A3 (solute carrier family 12 member 3)
- SLC37A4 (solute carrier family 37 member 4)
- SMARCAL1 (SNF2 related chromatin remodeling annealing helicase 1)
- TBC1D8B (TBC1 domain family member 8B)
- TP53RK (TP53 regulating kinase)
- TPRKB (TP53RK binding protein)
- TRPC6 (transient receptor potential cation channel subfamily C member 6)
- VPS33A (VPS33A core subunit of CORVET and HOPS complexes)
- WDR4 (WDR4 tRNA N7-guanosine methyltransferase non-catalytic subunit)
- WDR73 (WD repeat domain 73)
- WT1 (WT1 transcription factor)

Identifier: HP:0000096
Synonyms: Glomerulosclerosis
Parent terms: is a Abnormal renal glomerulus morphology
Child terms with annotated genes: Focal segmental glomerulosclerosis (80); Global glomerulosclerosis (4); Segmental glomerulosclerosis (1)
